Hylaeamys megacephalus: curated Gene Ontology annotations
Source: UniProt-GOA
Evidence codes: ISS sequence or structural similarity

mitochondrial inner membrane (cellular component, GO:0005743)
- MT-CYB (Cytochrome b): located in, ISS
